GO term: SUMO ligase complex
Species: Schizosaccharomyces pombe
Database: Gene Ontology annotations
Description: A protein ligase complex that enables protein sumoylation. Consists of a SUMO-protein transferase and other proteins that may confer substrate specificity of the complex.
Identifier: GO:0106068
Synonyms: SUMO transferase complex; SUMO-protein ligase complex; Sumoylation complex
Parent terms: is a transferase complex
Child terms with annotated genes: Smc5-Smc6 complex (8)
Aspect: cellular component
Evidence codes: IDA direct assay

Genes annotated directly (2):
- hus5 (small ubiquitin-like modifier-conjugating enzyme Hus5): part of, IDA PMID:21444718
- pli1 (SUMO E3 ligase Pli1): part of, IDA PMID:21444718

Further genes annotated to more specific terms (8):
- smc5 (Smc5-6 complex SMC P-loop ATPase subunit Smc5)
- nse4 (non-structural maintenance of chromosome element 4)
- nse1 (Smc5-6 complex ubiquitin-protein ligase E3 subunit Nse1)
- nse3 (Smc5-6 complex non-SMC MAGE family subunit Nse3)
- nse6 (Smc5-6 complex non-SMC subunit Nse6)
- smc6 (Smc5-6 complex SMC P-loop ATPase subunit Smc6)
- nse5 (Smc5-6 complex non-SMC subunit Nse5)
- nse2 (Smc5-6 complex non-SMC SUMO ligase subunit Nse2)
